Olivopontocerebellar atrophy
Homo sapiens, Enrichr library Rare Diseases GeneRIF ARCHS4 Predictions

Set type: genes associated with a disease
Resource: https://www.ncbi.nlm.nih.gov/gene/about-generif

Genes (200):
CLIP3, SNAP25, ADGRB2, NFASC, GAS7, KIF1A, CADM4, SLC12A5, ABCA2, SV2B, FBXL16, MAP1A, ARHGEF4, DCLK1, PPP2R2C, MAPK8IP2, CELF3, APBB1, MYO5A, FAIM2, AK5, KIAA0513, MTURN, CNP, PRRT2,
SLC8A2, TMEM235, ERMN, NAPB, SEPTIN4, DLG4, HPCAL4, RIMS3, OLFM1, BRSK1, MAG, SPTBN4, PAQR6, SULT4A1, VAMP2, PHYHIP, NRXN2, CNTNAP1, KIF1B, SEPTIN5, CPLX1, SV2A, RP5-1187M17.10, BSN, SYP,
MBP, PTPN5, ADAM11, CALM3, TPPP, PEX5L, YWHAG, FAM131B, SORT1, CLIP2, SNCB, NGEF, PREPL, ADCY1, CHD5, HAPLN2, NYAP1, RUNDC3A, L1CAM, LONRF2, PACSIN1, SYNGR1, GABRD, GNAO1, CORO2B,
SCD5, STMN3, B3GAT1, RAB6B, KCNC1, PNMA8B, CAMK2B, RAPGEF4, GRIN1, SEPTIN3, KIF3C, ADORA1, MGAT5B, MAPRE3, VSNL1, SCAMP5, CADM3, PRKAR1B, CAMKK2, CNTNAP4, MAPK8IP1, AGAP1, SYN2, PPFIA3, EPB41L1,
PPP3R1, SEZ6L2, MOG, MAP3K10, STX1B, PLEKHH1, NCS1, CPLX2, UNC13A, THRA, LMTK3, CLSTN3, KCNQ2, ASPNAT, IQSEC3, SNPH, YWHAH, PLEKHB1, TMEM59L, RAB3A, GPRC5B, ANK2, CNDP1, PDZD4, GALNT17,
LGI3, MOBP, NPTX1, DIRAS2, DOCK3, KCNJ10, IDS, NDRG2, SRCIN1, DLGAP1, APP, NDRG4, TMEM151A, CARNS1, SLC1A2, OPALIN, ARNT2, NCDN, KCNA2, ATP9A, GABBR1, DNAJC6, FMNL2, CEND1, SCN2A,
TUBB4A, ARHGAP21, DBNDD2, SYT11, DLG2, TMEM151B, NCAM1, AGAP2, APBA1, GDI1, DNAJB2, SLC6A7, KIF5A, STXBP1, KCNJ9, ADGRL1, RASGRF1, FAM163B, APLP1, HCN2, TMOD2, RAPGEF5, DNM1, SCN2B, LYNX1,
SLC17A7, SLC22A17, DIRAS1, NSG2, SYT1, SLC6A17, STX1A, CASKIN1, CHN1, RPH3A, JPH3, FAM168A, NPTXR, CNTN1, ATP2B2, CALM1, TMEM144, PHF24, GPR37, SYN1, CAMK2A, ATP1A3, SNAP91, PSD, DNM3
